Organism: Homo sapiens
Source: Enrichr library DepMap CRISPR GeneDependency CellLines 2023
Set type: genes whose CRISPR knockout reduces the fitness of a cancer cell line
Resource: https://depmap.org/

Genes (290):
AAAS, AASDHPPT, ABHD15, ACSL3, ADAT2, ADAT3, AGAP9, AIFM1, ALX3, AMY2A, ANAPC7, ANKRD49, ANKRD52, ARMC5, ARPC2, ASS1, ATP23, ATP5MG, ATP5MGL, ATP6V0E1, ATXN10, AUP1, BAP1, BBLN, BCAR1,
BLTP2, BRAP, BRAT1, BRCA2, BRD2, BTAF1, C18ORF21, C19orf25, C1orf162, C3orf38, CAMLG, CASC3, CBFB, CCDC12, CCND3, CD2BP2, CDK6, CDS2, CEP131, CEP55, CEPT1, CFDP1, CHTOP, CIAO2A, CIP2A,
CIRSR, CIT, CITED4, CKS2, CLCC1, CLPP, CNOT11, COG2, COIL, COP1, CRK, CTAGE9, CTDNEP1, CUL2, CWC25, CXCL2, DCAF15, DDN, DERL2, DET1, DHX35, DICER1, DIDO1, DNLZ, DPY30,
DRAP1, DUSP22, E2F3, EEFSEC, EHMT2, EIF5AL1, EIF5B, ELAVL1, ELMO2, ELOF1, ENO1, EPOP, ESYT1, EXOC8, EXTL2, FAF2, FAM204A, FAM25A, FASN, FERMT2, FUBP1, G6PD, GGNBP2, GGTLC1, GMNN,
GOLGA8N, GOLT1B, GOT2, GPATCH1, GPATCH8, GPI, GTF2H5, H2AC7, H2BC26, H3-3B, HAO2, HAP1, HOXD13, IGLON5, IMMT, INHBE, INS, INTS13, INTS14, INTS15, ITGAV, ITGB5, JUN, KDM8, KIF14,
KIF18B, KIF2C, KIFBP, KMT2B, KPNA6, KRAS, KRTAP5-3, LCE1B, LEMD2, LENG1, LLPH, LMNA, LSM12, MAEA, MAPRE1, MARCHF5, MCMBP, MED7, METTL1, MICOS10, MIOS, MIX23, MON2, MRE11, MRPL24,
MSL1, MYO1H, NASP, NCKAP1, NME2, NR2C2AP, NSMCE1, NSUN4, NUP35, NUP58, ODR4, ORC3, PALB2, PAN2, PDCD5, PDCD6IP, PDCL, PDCL3, PDGFRA, PDS5B, PFDN4, PHF23, PI4KB, PIK3CB, PITRM1,
PKN2, PLEKHM1, PNKP, POLQ, POLR1G, POT1, PPARGC1B, PPIH, PPP2R2A, PRAMEF18, PRCC, PRDM10, PRDX1, PRKRIP1, PSTK, PTK2, PTTG1, PYM1, QRICH1, RAB1A, RAD51B, RBBP7, RBM15, RCC1L, RGPD4,
RHBDF1, RICTOR, RNF123, RNF168, RPP25L, RSAD1, RTRAF, RUNX2, SAP130, SAR1A, SCAF4, SCG5, SCNM1, SEC23A, SEPSECS, SETD2, SHOC2, SLC25A38, SLC25A5, SLC33A1, SMPD4, SNRNP48, SNRPA, SOCS3, SPAG5,
SPCS1, SPICE1, STAMBP, STK40, SUCO, SUPT3H, SURF4, SVBP, TACC3, TAF1D, TGFBR1, THOC6, TIAL1, TIMM8A, TIPARP, TLCD1, TLN1, TNNT2, TPRKB, TRAPPC13, TRAPPC2L, TRIP13, TRIR, TRMT6, TRMT61A,
TSEN34, TSFM, TUBB4B, TUFM, UBA5, UBE2G2, UBE2H, UBE2S, UBE2V1, UBIAD1, UFC1, UFM1, UNC119, USE1, USP1, UTP14A, VCL, VEZT, VPS45, VPS4A, VPS52, VTI1B, WAC, WAPL, WDR4,
WDR73, WDR86, WWTR1, XRCC2, YIPF3, YME1L1, YPEL1, ZC3H10, ZC3H13, ZFP36L1, ZFX, ZNF273, ZNF468, ZNF91, ZNRD2

Gene list: 170-MG-BA
